ZNF467 (zinc finger protein 467)
Homo sapiens, ChEA3 tissue library, all tissues

Content: genes co-expressed with the factor in samples of this tissue

Co-expressed genes (300):
NFAM1, WAS, SPI1, VSIR, ARRB2, FPR1, MYO1F, ABTB1, LILRB3, FAM157A, MMP25, RASGRP4, CFP, LRRC25, CEACAM3, CXCR1, ZDHHC18, NCF1B, ADAM8, TNFRSF10C, R3HDM4, SIGLEC5, ADGRG3, GLT1D1, NCF1,
SLC12A9, FMNL1, NADK, SIRPB2, GPSM3, FRAT1, HCK, SIRPB1, RARA, LILRA2, GMIP, SHKBP1, AC018755.18, APOBR, YPEL3, DOK3, CSF3R, CXCR2, ATG16L2, SECTM1, VASP, IFITM2, NBEAL2, FKBP8, ICAM3,
OSCAR, LILRA6, ADGRE5, P2RY13, FGR, MSRB1, ALOX5, LILRA1, MBOAT7, ARAP1, THEMIS2, CSF2RB, EFHD2, HRH2, SELPLG, ITGAX, SIGLEC14, RP4-669L17.8, NCF1C, ARHGAP27, C5AR1, FPR2, SMAP2, DPEP2, PROK2,
PTAFR, FGD3, IL17RA, ARHGAP9, ABCA7, FFAR2, STXBP2, NCF4, PLCB2, GRK2, DYSF, PHOSPHO1, RGS14, RIN3, AP5B1, TCIRG1, XPO6, GNAI2, ARHGAP45, TRAPPC14, LRCH4, SLC11A1, S100A9, NCF2, TGFB1,
CORO1A, SAP25, TREML2, PLBD1, LLNLF-173C4.2, EVI2B, CYTH4, LSP1, RNF166, CTDSP1, CCR3, PILRA, CD300LB, MOB3A, UNC13D, RXRA, FCN1, RP11-206L10.2, HK3, ADGRE3, GRK6, HLA-B, HLA-C, CCDC88B, PRKCD,
C19orf38, SIGLEC9, PREX1, LILRA5, PIK3CD, VNN2, SIPA1, RHOG, ZYX, TREM1, S1PR4, LRP10, COTL1, TLR8, ARHGAP30, FCGR3B, MED25, IMPDH1, MAP3K3, FLOT2, CPPED1, APOBEC3A, MEFV, PSTPIP1, ARHGAP4,
ARAP3, HLA-E, GNB2, LFNG, NLRP12, RP11-34P13.15, PADI4, FRAT2, ANKRD13D, JAML, AKNA, SLC46A2, GPBAR1, CSK, CHST15, MAP3K11, NOD2, MNDA, TLR2, STK40, NPEPL1, DHX34, ALPL, TLR9, IL6R,
CDC42SE1, TNFRSF1B, HCG27, RGL2, LILRB2, PPP1R18, HCLS1, AQP9, SBNO2, ARHGEF1, BCL6, PRAM1, AOAH, KDM6B, SH3BP1, MYD88, APBB1IP, HBA1, TYK2, CLEC7A, PRMT2IP, WDTC1, STAT6, FUT7, TYMP,
HBA2, SH2D3C, BST1, LITAF, SLC45A4, TMEM71, SELL, PPM1M, KLF2, TNFRSF1A, LLNLF-176F2.1, NLRC4, CD1D, PPM1F, RPS6KA1, PLPPR2, MXD1, CORO7, HLA-A, LYN, LAPTM5, CYBA, AC064850.4, ELF4, TFEB,
CLEC4E, PACS1, C11orf21, FCGR3A, RNF149, CDA, S100A8, OXER1, CYBC1, MPEG1, IL1R2, MBD6, PHC2, CTSS, ITGAM, NLRP1, EHBP1L1, PTPN6, RELT, ARHGAP25, RP11-34P13.16, RIPOR2, PLEKHO2, ITM2B, TBXAS1,
STAT5B, AMPD2, RGS19, CLEC12A, DENND3, BCL3, TXNIP, RASGRP2, ZNF865, PXN, GIMAP1-GIMAP5, GLIPR2, XKR8, GYPC, MARK2, RASSF2, IRF1, FCHO1, PBX2, OGFR, LPAR2, PRKD2, STX11, PIK3R5, UNC93B1,
CLDN9, ATP2A3, TYROBP, RASSF5, C10orf105, ELL, GCA, ADGRE2, LIMD2, SLC25A39, RAB24, PARVG, LINGO3, KCNE3, DENND1C, TNFSF13, TLR6, LIMK2, HDAC10, CD37, SSH2, CYP4F3, ULK1, PARP10, TREML3P
